# regulation of regulatory T cell differentiation

Organism: Homo sapiens
Source: Gene Ontology annotations
Aspect: biological process
Evidence codes: IBA biological aspect of ancestor; IDA direct assay; ISS sequence or structural similarity

Any process that modulates the frequency, rate or extent of differentiation of regulatory T cells.

Genes annotated directly (3):
- FANCA (FA complementation group A): involved in, IBA
- KAT2A (lysine acetyltransferase 2A): involved in, ISS
- PSG9 (pregnancy specific beta-1-glycoprotein 9): acts upstream of positive effect, IDA (part of transforming growth factor beta receptor signaling pathway) PMID:27389696

Further genes annotated to more specific terms (42):
PSMA4, FOXO3, IL2, CR1, PSMA2, PSMB10, PSMB1, PSMA7, PSMA5, IRF1, VSIR, PSMB2, LILRB4, PSMA1, LAG3, CD46, PSMA6, HLA-DRA, MIR21, KCNK18, PSMB3, KLHL25, PSMB8, SOX12, LILRB2,
TGFB1, HLA-G, PSMB4, KAT5, IL4I1, HLA-DRB1, MDK, TNFSF4, CTLA4, BCL6, DUSP10, PSMA3, AMBRA1, PSMB9, FOXP3, MIR30B, SOCS1

Identifier: GO:0045589
Synonyms: regulation of regulatory T lymphocyte differentiation; regulation of regulatory T-cell differentiation; regulation of regulatory T-lymphocyte differentiation; regulation of suppressor T cell differentiation; regulation of suppressor T lymphocyte differentiation; regulation of suppressor T-cell differentiation
Parent terms: is a regulation of T cell differentiation
Regulates: regulates regulatory T cell differentiation
Child terms with annotated genes: regulation of CD4-positive, CD25-positive, alpha-beta regulatory T cell differentiation (5); negative regulation of regulatory T cell differentiation (21); positive regulation of regulatory T cell differentiation (20)
